Organism: Danio rerio
Source: Alliance of Genome Resources disease annotations
Evidence codes: IEA electronic annotation

Associated genes (6):
- cat (catalase): marker via orthology, IEA based on CAT (Hsa)
- ccl38.1 (chemokine (C-C motif) ligand 38, duplicate 1): marker via orthology, IEA based on CCL2 (Hsa)
- ccl38.6 (chemokine (C-C motif) ligand 38, duplicate 6): marker via orthology, IEA based on CCL2 (Hsa)
- comta (catechol-O-methyltransferase a): implicated via orthology, IEA based on COMT (Hsa)
- comtb (catechol-O-methyltransferase b): implicated via orthology, IEA based on COMT (Hsa)
- il1fma (interleukin-1 family member A): marker via orthology, IEA based on IL1RN (Hsa)

Further genes annotated to more specific terms (28):
bfb, c3a.1, c3a.2, c3a.3, c3a.4, c3a.6, c3b.1, c3b.2, cfb, cfbl, gstm.1, gstm.2, havcr2, lta, mhc1uba, mhc1uma, mhc1zba, mhc1zca, mhc1zda, mhc1zea, mhc1zfa, mhc1zja, otulina, otulinb, tnfa,
tnfb, vdra, vdrb

Disease: fibromyalgia
A syndrome that is is characterized by chronic widespread musculoskeletal pain, fatigue, sleep disturbances, cognitive dysfunction and depression.
Identifier: DOID:631
Synonyms: Diffuse Myofascial Pain Syndrome; fibromyalgia-fibromyositis syndrome; Fibromyalgias; Fibrositis; Muscular Rheumatism; Primary Fibromyalgia
Parent terms: is a muscular disease; is a rheumatic disease; is a syndrome; is a myositis
Child terms with annotated genes: panniculitis (28)
